Gene set: E2F3 OVEREXPRESSION 4X UP
Species: Homo sapiens
Database: SignatureDB (Staudt laboratory)

Genes (43):
ABHD15, FAM222A, FAXC, CCNE1, CCNE2, CD83, CDC20B, CDKN1C, CDKN2C, CEBPA, CMPK2, E2F7, EML6, ENO2, FGF9, FGFR3, GKAP1, GPR27, HEY1, IL17RB, KISS1R, LYPD6, MMP15, MYB, NEFL, NR2F1, PEG10, PLCL2, RRAGD, SBK1, SCN8A, SMAD6, STRA13, SYNM, TM6SF1, SMIM43, TMEM158, SLC35G1, TPPP, UBE2QL1, ZDHHC23, ZNF367, ZNF483
